# glycerol-3-phosphate dehydrogenase [NAD(P)+] activity

Organism: Bos taurus
Source: Gene Ontology annotations
Aspect: molecular function
Evidence codes: IBA biological aspect of ancestor

Catalysis of the reaction: sn-glycerol 3-phosphate + NAD(P)+ = glycerone phosphate + NAD(P)H + H+.

Genes annotated directly (1):
- GPD1 (glycerol-3-phosphate dehydrogenase 1): enables, IBA

Identifier: GO:0047952
Synonyms: glycerol phosphate dehydrogenase (nicotinamide adenine dinucleotide (phosphate)) activity; glycerol-3-phosphate dehydrogenase (NAD(P)+) activity
Parent terms: is a oxidoreductase activity, acting on the CH-OH group of donors, NAD or NADP as acceptor
Child terms with annotated genes: glycerol-3-phosphate dehydrogenase (NAD+) activity (1)
